BIOCARTA_PKC_PATHWAY
Homo sapiens, MSigDB 2026.2.Hs, BioCarta pathways

Activation of PKC through G protein coupled receptor

Members (7):
- GNAQ (G protein subunit alpha q)
- NFKB1 (nuclear factor kappa B subunit 1)
- NFKBIA (NFKB inhibitor alpha)
- PLCB1 (phospholipase C beta 1)
- PRKCA (protein kinase C alpha)
- PRKCB (protein kinase C beta)
- RELA (RELA proto-oncogene, NF-kB subunit)
